# BL7740 (CCNK)

Organism: Homo sapiens
Source: Harmonizome dataset NURSA Protein Complexes
Set type: protein complex
Association: protein-protein complex associations by identification of protein in complex recovered using IP-MS
Measurement: protein complex by immuno-precipitation followed by mass spectrometry

Genes (162):
ACTG2, ALDH3A1, BCAS2, C4B, C8A, CAMP, CCAR2, CCNK, CCT2, CCT7, CDC5L, CDK12, CDK13, CDK9, CHAF1A, CHD8, CKAP5, CNOT1, COPZ1, CSNK2A2, DCD, DDX17, DDX21, DDX39A, DDX3Y,
DDX46, DDX5, DDX52, DDX56, DIDO1, DSP, EEF1A1, EEF1A2, EFTUD2, EIF4A1, EIF4A2, EIF4A3, ELOC, FGR, FNBP4, FUBP1, GAPDH, GATAD2B, GTF2I, GTF3C3, GTSE1, H2AC7, H4C1, HCFC1, HDAC1,
HIVEP2, HK2, HK3, HNRNPC, HNRNPD, HNRNPK, HNRNPR, HNRNPU, HSP90AA1, HSP90AB1, HSPA1B, HSPA1L, HSPA2, HSPA5, HSPA6, HSPA8, HSPA9, HSPB1, IGFBP3, INTS1, IQGAP1, KHDRBS1, KIF23, KIF2C, KIFC1,
LMNA, LOC441086, LONP1, LUC7L2, MAD1L1, MATR3, MKI67, MTA2, MTCL1, MVP, NOLC1, NUMA1, PABPC4, PARP1, PBRM1, PCBP1, PCBP2, PCBP3, PCMTD1, PELP1, POLR1A, POLR1C, POLR1F, POLR1G, PRPF19,
PRPF40A, PTBP1, PUF60, RAB11FIP5, RACGAP1, RAD50, RAVER1, RBBP5, RBBP7, RBM15, RBM15B, RBM25, RBM28, RBM39, RBMX, RFC1, RFC2, RFC3, RFC5, RIF1, RPL11, RPLP0, RPS16, RPS2, RPS3,
RPS8, RUVBL1, RUVBL2, S100A9, SAP30BP, SATB2, SCAF11, SCAF8, SECISBP2, SEPTIN2, SEPTIN9, SFPQ, SLTM, SNRPD3, SRRM2, SRSF6, TANC2, TARDBP, TCOF1, TFG, TOP2A, TOP2B, TPI1, TRIM28, TRIM77,
TUBA1C, TUBA3E, TUBB, TUBB2A, TUBB4B, TUBB6, TUBB7P, U2AF1, U2AF2, UBA52, WRNIP1, ZNF462
